Organism: Homo sapiens
Source: Rat Genome Database disease ontology annotations
Evidence codes: EXP inferred from experiment; IAGP association of genotype and phenotype

Genes annotated directly (1):
- RECQL4 (RecQ like helicase 4): EXP from CTD; IAGP from ClinVar; IAGP from OMIM; 8 more

Disease: rapadilino syndrome
A syndrome that is characterized by radial ray defect, patellae hypoplasia, cleft palate, diarrhea, dislocated joints, limb malformations, long nose and normal intelligence, has material basis in homozygous or compound heterozygous mutation in the DNA helicase gene RECQL4 on chromosome 8q24.
Identifier: DOID:0050774
Synonyms: radial and patellar aplasia; radial and patellar hypoplasia
Parent terms: is a autosomal recessive disease; is a atrial heart septal defect; is a Rothmund-Thomson syndrome; is a Congenital Limb Deformities; is a Dwarfism
